# positive regulation of synapse assembly (GO:0051965)

Organism: Rattus norvegicus
Source: miEAA, GO Annotations indirect mature

microRNAs (6):
rno-let-7d-5p, rno-miR-10b-5p, rno-miR-124-3p, rno-miR-134-5p, rno-miR-206-3p, rno-miR-376b-5p
